Organism: Homo sapiens
Source: Harmonizome dataset Guide to Pharmacology Chemical Ligands of Receptors
Set type: ligand (chemical)
Association: receptor-ligand (chemical) associations by expert curation
Measurement: association by literature curation

Genes (13):
- HRH1 (histamine receptor H1)
- HTR1E (5-hydroxytryptamine receptor 1E)
- HTR6 (5-hydroxytryptamine receptor 6)
- HTR2A (5-hydroxytryptamine receptor 2A)
- ADRA1A (adrenoceptor alpha 1A)
- ADRA1D (adrenoceptor alpha 1D)
- DRD2 (dopamine receptor D2)
- HTR1B (5-hydroxytryptamine receptor 1B)
- HTR7 (5-hydroxytryptamine receptor 7)
- HTR1F (5-hydroxytryptamine receptor 1F)
- HTR1D (5-hydroxytryptamine receptor 1D)
- HTR2C (5-hydroxytryptamine receptor 2C)
- HTR1A (5-hydroxytryptamine receptor 1A)

Set: olanzapine
A benzodiazepine that has formula C17H20N4S. (Chemical Entities of Biological Interest Ontology, CHEBI_7735)
Link: http://www.guidetopharmacology.org/GRAC/LigandDisplayForward?ligandId=47
